Organism: Homo sapiens
Source: DSigDB
Evidence: ChEMBL activity

Targets (7):
- CYP1A2 (cytochrome P450 family 1 subfamily A member 2)
- CYP2B6 (cytochrome P450 family 2 subfamily B member 6)
- CYP2C19 (cytochrome P450 family 2 subfamily C member 19)
- CYP2C9 (cytochrome P450 family 2 subfamily C member 9)
- CYP2D6 (cytochrome P450 family 2 subfamily D member 6 (gene/pseudogene))
- CYP3A4 (cytochrome P450 family 3 subfamily A member 4)
- CYP3A5 (cytochrome P450 family 3 subfamily A member 5)

Compound: clopidogrel
